regulation of myotube differentiation
Macaca mulatta, Gene Ontology annotations

Any process that modulates the frequency, rate or extent of myotube differentiation. Myotube differentiation is the process in which a relatively unspecialized cell acquires specialized features of a myotube cell. Myotubes are multinucleated cells that are formed when proliferating myoblasts exit the cell cycle, differentiate and fuse.

Identifier: GO:0010830
Parent terms: is a regulation of striated muscle cell differentiation
Regulates: regulates myotube differentiation
Child terms with annotated genes: positive regulation of myotube differentiation (8); negative regulation of myotube differentiation (7); regulation of skeletal muscle fiber development (8); regulation of skeletal muscle fiber differentiation (2)
Aspect: biological process
Evidence codes: IEA electronic annotation

Genes annotated directly (2):
- SIK1 (salt inducible kinase 1): involved in, IEA
- RBM24 (RNA binding motif protein 24): involved in, IEA

Further genes annotated to more specific terms (21):
ACTN3, MYOG, SMYD1, FBXO22, CCN3, MMP14, BHLHE41, CYP26B1, MYF5, NOTCH1, LMOD3, SHOX2, RPL3L, TMEM119, MYF6, PIEZO1, HDAC5, MAML1, NKX2-5, ATP11A, MYOD1
